Relations of Homo sapiens TMEM184B in curated interaction databases, through Pathway Commons

TMEM184B interacts with ABCG8 (IntAct/BioGRID) [PMID 28514442]; ACIN1 (IntAct/BioGRID) [PMID 28514442, 33961781]; APOB (BioGRID) [PMID 33961781]; ATG16L1 (BioGRID) [PMID 37689310]; BBS4 (IntAct/BioGRID) [PMID 27173435]; CCDC9 (IntAct/BioGRID) [PMID 28514442, 33961781]; CCR6 (BioGRID) [PMID 33961781]; CDC42 (BioGRID) [PMID 31871319]; CLASRP (IntAct/BioGRID) [PMID 28514442, 33961781]; CLEC2D (IntAct/BioGRID) [PMID 28514442]; DOK2 (BioGRID) [PMID 33961781]; ERGIC3 (IntAct/BioGRID) [PMID 26186194, 28514442, 33961781]; FPR2 (IntAct/BioGRID) [PMID 28514442]; GPR182 (BioGRID) [PMID 33961781]; GPR21 (IntAct/BioGRID) [PMID 28514442]; H3-7 (BioGRID) [PMID 33961781]; HCST (BioGRID) [PMID 33961781]; HSP90AB4P (BioGRID) [PMID 33961781]; INPPL1 (IntAct/BioGRID) [PMID 28514442, 33961781]; LPAR6 (IntAct/BioGRID) [PMID 26186194, 28514442]; MICB (BioGRID) [PMID 33961781]; NCBP3 (IntAct/BioGRID) [PMID 28514442]; PDCD1 (IntAct/BioGRID) [PMID 28514442]; RAB9A (BioGRID) [PMID 34079125]; RAC2 (BioGRID) [PMID 31871319].
TMEM184B interacts with REN (IntAct/BioGRID) [PMID 28514442, 33961781]; RHOA (BioGRID) [PMID 31871319]; RHOC (BioGRID) [PMID 31871319]; SLC22A9 (IntAct/BioGRID) [PMID 28514442]; SNIP1 (IntAct/BioGRID) [PMID 28514442, 33961781]; SPAG9 (BioGRID) [PMID 33961781]; SYP (BioGRID) [PMID 33961781]; TIMM23 (IntAct/BioGRID) [PMID 28514442]; YTHDF1 (IntAct/BioGRID) [PMID 28514442]; ZFYVE27 (IntAct/BioGRID) [PMID 28514442].